Organism: Mus musculus
Source: Alliance of Genome Resources disease annotations
Evidence codes: IEA electronic annotation

Associated genes (1):
- Yap1 (yes-associated protein 1): implicated via orthology, IEA based on YAP1 (Hsa)

Disease: uveal coloboma-cleft lip and palate-intellectual disability
A syndrome characterized by uveal coloboma and variable degrees of orofacial clefting, intellectual disability, and hearing impairment that has material basis in heterozygous mutation in YAP1 on 11q22.1.
Identifier: DOID:0111249
Synonyms: COB1; coloboma, cleft lip/palate and mental retardation syndrome; coloboma-microphthalmos syndrome; coloboma-microphthalmos syndrome associated with sensorineural hearing loss, hematuria, and cleft lip/palate; ocular coloboma with or without hearing impairment, cleft lip/palate, and/or impaired intellectual development; ocular coloboma with or without hearing impairment, cleft lip/palate, and/or mental retardation
Parent terms: is a autosomal dominant disease; is a sensorineural hearing loss; is a intellectual disability; is a coloboma; is a syndrome; is a cleft palate; is a Hearing Loss; is a cleft lip
